Organism: Rattus norvegicus
Source: Alliance of Genome Resources disease annotations
Evidence codes: IEA electronic annotation

Associated genes (1):
- Gdf6 (growth differentiation factor 6): implicated via orthology, IEA based on GDF6 (Hsa)

Disease: isolated microphthalmia 4
An isolated microphthalmia that has material basis in mutation in the GDF6 gene on chromosome 8q22.
Identifier: DOID:0060836
Synonyms: MCOP4
Parent terms: is a monogenic disease; is a isolated microphthalmia
